# NRL (neural retina leucine zipper)

Organism: Homo sapiens
Source: ChEA3 tissue library, ovary
Content: genes co-expressed with the factor in samples of this tissue

Co-expressed genes (300):
RP11-385D13.1, HARS1, CALR4P, RP11-296P7.4, RP11-333A23.2, AC006509.4, RP11-97N10.1, RP11-397E7.4, ATRIP, WFDC12, RP6-218J18.2, AMELX, KRTAP10-13P, RP5-964H19.2, ASS1P1, CH507-254M2.4, RP11-1109M24.15, RP11-747H12.1, SLC25A5P5, CICP11, IFNL4, OR51H2P, SUMO2P17, MTND1P11, ABCA17P,
RP5-901A4.5, MTND4LP10, PTCRA, LY6G6F, MED28P8, RP11-510M2.4, KRT8P23, EEF1DP5, AC018442.1, Z95704.3, BTN1A1, OR51F5P, C6orf47, P2RX6, LGALS7, USP16, RP11-560A7.1, WFIKKN1, RP11-565H13.3, CTD-2258A20.3, ZNF724, RP11-419M24.5, POU4F3, RFPL3S, RP11-549A6.1,
EXOGP1, RP11-807H22.5, CICP20, BRWD1P3, SH3GL1P1, OR2A12, OSCAR, GARIN5B, FIG4, SLC49A3, SLC1A7, PDZD9, EEF1A1P34, ARL2BPP1, OR51I1, WDR81, GALNTL6, MYL10, CH507-236L23.2, CH507-338C24.2, OR8H1, SH2D7, CNGA1, CLRN2, DRG1,
YRDC, RP11-995C19.2, IRX1, RP11-677O4.4, FRMD8P1, NHERF4, YBX1P7, CDH22, SMIM19, CHCHD2P9, RP11-140K17.2, MTCO1P51, SOX10, CTD-2033A16.2, OR10R3P, CCDC154, SLC22A8, PLEKHG7, CNGA4, PSTPIP1, THBD, MARK2P6, OR7E8P, HNRNPA1P51, CRYAA,
RP11-798G7.4, EPHA1, CH17-39B16.1, TAFA1, TSNARE1, RP11-420H19.1, FAM90A10, ZBTB14, BEND3P2, KRTAP5-9, RP3-497J21.1, RPS26P3, SPHK1, RPL7AP33, KSR2, TEDDM1, FAM27E3, R3HDML, HHIPL2, ATG2A, RP11-355I22.8, SPINT3, RAB44, BX842568.1, PPP1R21,
SAXO4, ZNF775, AC002984.2, RP11-794P6.2, AC092570.4, RP11-546B8.1, RBMXL2, RP11-927P21.7, DUX4L27, RP11-241I20.1, RPS2P4, WFDC10B, TMCO2, TPT1P1, SLC5A5, PSRC1, PLEKHA7, RFXAP, ANAPC7, SPATA31A7, TNK1, INTS5, PAICSP1, OR52I1, CTB-88F18.2,
MYO5BP3, RP11-84C10.1, ATG10, MIP, DUS1L, RPSAP47, ADCY10P1, CTD-2554C21.1, LONRF2P1, IL9RP3, TMCO1, PHB1P21, PRRG2, FCN1, DUSP8P1, RP5-882O7.4, DEK, HSPD1P16, BOLA2P1, RP1-4G17.5, RPSAP8, AGAP13P, FADS3, HOXA2, RP1-128M12.3,
SLC35G3, FA2H, CTD-2192J16.22, ZNF890P, RPS2P45, ZFYVE19, CTD-2521M24.10, OR8R1P, FKBP4P2, IGKV1D-17, TRBV7-3, RP11-516A11.1, TUBBP8, KEL, CTB-95D12.1, RP11-343H5.4, USP17L18, FBXL9P, PCED1B, GGTLC1, CLCN3, SRCIN1, RP11-648O15.1, RPS7P10, PGA3,
RP11-941H19.2, MYO5BP1, PCDHA11, PRR15, BAHD1, HMGN2P28, AC008265.2, RPL14P5, KRT32, RP4-583P15.14, OR7E29P, RP11-281O15.7, SEPTIN4, LPIN3, PSMC1P7, AC004980.7, PA2G4, RP11-548K12.6, AC104389.31, UBAC1, RP11-501C14.7, SHMT1P1, RPL7P40, GYG1P1, MBLAC1,
PLK1, RPL21P41, KRT18P62, CDNF, RP11-344P13.3, LYL1, RPSAP12, TPMT, AC009245.3, RPSAP44, FUT7, ACTG1P17, WDR4, CHIC2, PSMG1, SRRD, MAGEB6, SPDYE12, ARHGDIG, KRT18P19, RANGAP1, RP11-48L13.1, WIZP1, RPS11P1, CD46P1,
FUT5, NUCLEOLINP2, CEACAMP4, RP11-93H10.1, AC005019.2, RP11-602M11.4, RP4-734P14.4, PRKAG3, MICD, RP11-435F17.1, SPDYE20P, STPG4, VDAC1P4, HS3ST3A1, IRGM, IL11, CTC-344H19.6, RP11-267D19.2, GS1-388B5.5, RP11-473P24.2, TPSD1, GLULP5, OR13A1, CCNJP1, KRT78,
AC004076.7, TGIF1P1, PAGR1, CISD3, HSPD1P5, RBM17, FAM167B, MTND3P2, KRT18P11, CTC-448F2.6, SIGLEC6, RP3-355L5.3, BPIFB9P, OR11I1P, OLFM2, MFSD6L, RAB4B, RP11-178C3.8, LTA, C16orf96, ECSIT, ASS1P10, HDAC6, DCDC2B, VPS35P1
